Organism: Drosophila melanogaster
Source: Gene Ontology annotations
Aspect: biological process
Evidence codes: IBA biological aspect of ancestor; IGI genetic interaction

Genes annotated directly (2):
- aux (auxilin): involved in, IBA
- Nak (Numb-associated kinase): involved in, IGI with Chc PMID:22017988; IGI with AP-2alpha PMID:22017988; IBA

Further genes annotated to more specific terms (7):
- norpA (no receptor potential A)
- lap (like-AP180)
- inaC (inactivation no afterpotential C)
- BicD (Bicaudal D)
- Cad99C (Cadherin 99C)
- PIP4K (Phosphatidylinositol 5-phosphate 4-kinase)
- Pkc53E (Protein C kinase 53E)

GO term: regulation of clathrin-dependent endocytosis
Any process that modulates the frequency, rate or extent of clathrin-mediated endocytosis.
Identifier: GO:2000369
Synonyms: regulation of clathrin coated pit-dependent endocytosis; regulation of clathrin-mediated endocytosis
Parent terms: is a regulation of receptor-mediated endocytosis
Regulates: regulates clathrin-dependent endocytosis
Child terms with annotated genes: negative regulation of clathrin-dependent endocytosis (1); positive regulation of clathrin-dependent endocytosis (6)
